Organism: Homo sapiens
Source: LncTarD

Positively regulated targets (1):
- ITGB3 (integrin subunit beta 3): Nasopharynx carcinoma, ceRNA(miR-590-3p/miR-1275), cell proliferation(+);cell invasion(+);cell migration(+);tumor growth(+);cell metastasis(+); PMID 31331909

Negatively regulated targets (2):
- miR-590-3p: Nasopharynx carcinoma, sponge, cell proliferation(+);cell invasion(+);cell migration(+);tumor growth(+);cell metastasis(+); PMID 31331909
- MIR1275 (microRNA 1275): Nasopharynx carcinoma, sponge, cell proliferation(+);cell invasion(+);cell migration(+);tumor growth(+);cell metastasis(+); PMID 31331909

Regulator (lncRNA or gene): FAM225A (family with sequence similarity 225 member A)
